Organism: Rattus norvegicus
Source: Gene Ontology annotations
Aspect: biological process
Evidence codes: ISO sequence orthology; ISS sequence or structural similarity

Genes annotated directly (4):
- Card11 (caspase recruitment domain family, member 11): acts upstream of or within, ISO
- Gata3 (GATA binding protein 3): acts upstream of or within, ISO
- Jag2 (jagged canonical Notch ligand 2): involved in, ISO; ISS PMID:10383933
- Zap70 (zeta chain of T cell receptor associated protein kinase 70): acts upstream of or within, ISO

Further genes annotated to more specific terms (20):
- Gli3 (GLI family zinc finger 3)
- Fas (Fas cell surface death receptor)
- Spn (sialophorin)
- Cd74 (CD74 molecule)
- Atg5 (autophagy related 5)
- Cd3e (CD3 epsilon subunit of T-cell receptor complex)
- Cd1d1 (CD1d1 molecule)
- Cd3d (CD3 delta subunit of T-cell receptor complex)
- Ccr7 (C-C motif chemokine receptor 7)
- Cd3g (CD3 gamma subunit of T-cell receptor complex)
- Shh (sonic hedgehog signaling molecule)
- Ptprc (protein tyrosine phosphatase, receptor type, C)
- RT1-DMa (RT1 class II, locus DMa)
- Mink1 (misshapen-like kinase 1)
- Aire (autoimmune regulator)
- Nfatc3 (nuclear factor of activated T-cells 3)
- Srf (serum response factor)
- Stk11 (serine/threonine kinase 11)
- Cd28 (Cd28 molecule)
- Dock2 (dedicator of cytokinesis 2)

GO term: thymic T cell selection
The process of T cell selection that occurs in the thymus.
Identifier: GO:0045061
Synonyms: thymic T lymphocyte selection; thymic T-cell selection; thymic T-lymphocyte selection
Parent terms: is a T cell selection; part of T cell differentiation in thymus
Child terms with annotated genes: positive thymic T cell selection (13); negative thymic T cell selection (14)
